cleavage body
Rattus norvegicus, Gene Ontology annotations

A nuclear body that contains proteins involved in pre-mRNA 3'-end cleavage and polyadenylation, such as DDX1, CSTF2 and CPSFs, as well as the transcription factors TFIIE and TFIIF. Cleavage bodies are localized adjacent to Cajal bodies and are involved in mRNA3'-end processing.

Identifier: GO:0071920
Parent terms: is a nuclear body
Aspect: cellular component
Evidence codes: IEA electronic annotation; ISO sequence orthology; ISS sequence or structural similarity

Genes annotated directly (2):
- Cstf2 (cleavage stimulation factor subunit 2): located in, IEA; ISO
- Ddx1 (DEAD-box helicase 1): located in, ISS; IEA; ISO
